urethra cancer
Homo sapiens, Harmonizome dataset DISEASES Text-mining Gene-Disease Association Evidence Scores

An urinary tract cancer that derives_from the tissues of the urethra. (Human Disease Ontology, DOID_734)

Set type: disease
Association: gene-disease associations from automated text-mining of biomedical literature
Measurement: association by text-mining

Genes (17):
- ANKRD28 (ankyrin repeat domain 28)
- FNDC3B (fibronectin type III domain containing 3B)
- ARID2 (AT-rich interaction domain 2)
- TXN2 (thioredoxin 2)
- KLK3 (kallikrein related peptidase 3)
- ACP3 (acid phosphatase 3)
- CD6 (CD6 molecule)
- SMAD4 (SMAD family member 4)
- ZNF135 (zinc finger protein 135)
- UPK3A (uroplakin 3A)
- CHGA (chromogranin A)
- ALK (ALK receptor tyrosine kinase)
- ATM (ATM serine/threonine kinase)
- APP (amyloid beta precursor protein)
- AMACR (alpha-methylacyl-CoA racemase)
- SMUG1 (single-strand-selective monofunctional uracil-DNA glycosylase 1)
- PAX8 (paired box 8)
